branched-chain amino acid:sodium symporter activity
Bos taurus, Gene Ontology annotations

Enables the transfer of a solute or solutes from one side of a membrane to the other according to the reaction: branched-chain amino acid(out) + cation(out) = branched-chain amino acid(in) + cation(in).

Identifier: GO:0015657
Parent terms: is a organic acid:sodium symporter activity; is a branched-chain amino acid transmembrane transporter activity
Aspect: molecular function
Evidence codes: IEA electronic annotation; ISS sequence or structural similarity

Genes annotated directly (1):
- SLC6A15 (solute carrier family 6 member 15): enables, ISS; IEA
